# microtubule-based process

Organism: Caenorhabditis elegans
Source: Gene Ontology annotations
Aspect: biological process
Evidence codes: IBA biological aspect of ancestor; IDA direct assay; IEA electronic annotation; IMP mutant phenotype; ISS sequence or structural similarity

Any cellular process that depends upon or alters the microtubule cytoskeleton, that part of the cytoskeleton comprising microtubules and their associated proteins.

Genes annotated directly (8):
- klp-3 (Kinesin-like protein;Kinesin-like protein klp-3): involved in, IBA
- zyg-8 (Serine/threonine-protein kinase zyg-8): involved in, IDA PMID:17666432
- zyg-9 (Zygote defective protein 9): involved in, IDA PMID:12956952; IMP PMID:9606208
- tac-1 (Transforming acid coiled-coil-containing protein 1): involved in, IDA PMID:12956952; IDA PMID:17666432
- mbk-2 (Dual specificity tyrosine-phosphorylation-regulated kinase mbk-2): involved in, IMP PMID:12967564
- ben-1 (Tubulin beta chain): involved in, IEA; ISS PMID:2592410
- mec-12 (Detyrosinated tubulin alpha-3 chain): involved in, IMP PMID:9885292; IEA; ISS PMID:9885292
- klp-17 (Kinesin motor domain-containing protein): involved in, IBA

Genes annotated directly: involved in, IEA (24):
- dlc-1 (Dynein light chain 1, cytoplasmic)
- dlc-2 (putative dynein light chain 2, cytoplasmic)
- dlc-3 (Dynein light chain)
- dlc-4 (Dynein light chain)
- dlc-5 (Dynein light chain)
- dlc-6 (Dynein light chain)
- dnc-2 (putative dynactin subunit 2)
- dnj-13 (DnaJ homolog subfamily B member 13)
- lis-1 (Lissencephaly-1 homolog)
- mec-7 (Tubulin beta-1 chain)
- tba-1 (Tubulin alpha chain)
- tba-2 (Tubulin alpha-2 chain)
- tba-4 (Tubulin alpha chain)
- tba-5 (Tubulin alpha chain)
- tba-6 (Tubulin alpha chain)
- tba-7 (Tubulin alpha chain)
- tba-8 (Tubulin alpha-8 chain)
- tba-9 (Tubulin alpha chain)
- tbb-1 (Tubulin beta chain)
- tbb-2 (Tubulin beta-2 chain)
- tbb-4 (Tubulin beta-4 chain)
- tbb-6 (Tubulin beta chain)
- tbg-1 (Tubulin gamma chain)
- Y19D2B.1 (Tubulin_C domain-containing protein)

Complexes and other annotated entities (2):
- Zyg-8/Tac-1 complex: involved in, IDA PMID:17666432
- Zyg-9/Tac-1 complex: involved in, IDA PMID:12956952

Further genes annotated to more specific terms (267):
sas-6, miro-1, hcp-3, sas-4, paa-1, dnc-1, par-5, mei-1, ced-7, mei-2, src-1, npp-11, Y67A10A.7, dhc-1, cdc-48.2, klc-2, gip-1, plk-1, him-3, gpb-1, noca-1, rsa-2, rbx-1, knl-1, samp-1,
klp-12, apc-1, mel-26, tppp-1, tbce-1, wrm-1, daf-10, spd-1, ebp-2, arl-5, cyk-3, bmk-1, unc-44, lmn-1, maph-1.2, pezo-1, noca-2, inpp-5K, R08D7.5, klp-11, ppfr-1, sad-1, npp-1, ift-20, maph-9,
hmp-2, gpa-16, cebp-1, zyg-12, kap-1, osm-5, txdc-9, klp-18, elc-1, mes-1, hcp-2, rmd-1, gasr-8, sur-6, dyf-6, cls-2, apd-3, pct-1, cal-8, bbs-8, stau-1, mom-2, cln-3.2, bbs-4, hcp-1,
pab-1, spd-2, htp-1, elp-1, ify-1, cyk-4, unc-83, che-12, klp-15, gpr-1, ttll-11, efhc-1, ags-3, cdc-42, klp-6, szy-5, cln-3.1, let-92, klp-19, klp-7, bbs-1, dlk-1, osm-3, ptrn-1, par-1,
mec-17, spdl-1, bir-1, dylt-2, maph-1.1, tbcd-1, ced-1, cdk-5, cls-3, hmr-1, ift-81, trak-1, zyg-1, R02E12.4, cls-1, gsk-3, osm-1, atx-2, mig-5, npp-13, mom-5, rab-28, npp-4, osm-12, htp-2,
dyrb-1, ptl-1, ifta-1, csn-3, klc-1, rec-8, egal-1, C09G1.4, gtap-1, knl-3, zen-4, unc-76, him-10, lgl-1, unc-104, xbx-1, ift-139, cdka-1, kca-1, F52B5.2, dnc-6, ced-6, nud-2, plk-2, ced-12,
C36B1.14, dyf-11, par-6, cdc-14, air-1, osm-6, klp-20, dcn-1, sep-1, unc-33, let-711, sam-4, coel-1, cfap-20, ttll-9, gpr-2, F54A3.2, cdc-25.1, mls-2, arp-11, lin-5, mig-14, par-3, hcp-4, cyy-1,
vab-8, grdn-1, ift-74, bir-2, zyg-11, F42C5.9, wdr-60, cmd-1, dyf-1, rsa-1, che-11, rod-1, plk-3, ooc-3, F47G4.5, bub-1, che-13, F47G4.4, arl-13, syd-1, dhc-3, syd-2, dsh-1, let-99, ccep-97,
T27C10.9, ttll-4, spd-3, saps-1, figl-1, csc-1, R07E4.1, dylt-3, chp-1, szy-2, gtap-2, unc-84, npp-3, wdr-62, maph-1.3, ril-2, bicd-1, dylt-1, dyf-2, vab-10, dyci-1, aspm-1, T08D2.8, K03A1.4, efa-6,
ebp-1, ebp-3, cul-2, sas-5, dyf-5, bar-1, ubxn-2, arp-1, spd-5, ift-43, dli-1, tpxl-1, gad-1, atat-2, Y73C8B.5, skr-2, klp-4, ifta-2, cyb-3, che-3, pph-6, arl-8, ced-10, evl-20, unc-116,
ndc-80, ttll-5, cdc-48.1, H05L14.3, air-2, egl-20, dyf-3, klp-13, mett-10, F01G10.5, spas-1, tbcc-1, dsh-2, E02A10.3, dyf-13, Y71H2AM.20, lem-2

Identifier: GO:0007017
Parent terms: is a cellular process
Child terms with annotated genes: microtubule cytoskeleton organization (210); microtubule-based movement (103); microtubule organizing center organization (36); spindle elongation (16); spindle midzone assembly (12)
